Organism: Homo sapiens
Source: SMPDB, Enrichment Map gene sets

Genes (1):
- ACE (angiotensin I converting enzyme)

Pathway: Fosinopril Metabolism Pathway
Identifier: SMP0000594
